Gene list: GOBP_POSITIVE_REGULATION_OF_T_HELPER_2_CELL_DIFFERENTIATION
Species: Homo sapiens
Database: MSigDB 2026.2.Hs, GO biological process
Description: positive regulation of T-helper 2 cell differentiation
Exact source: GO:0045630

Members (6):
TNFSF4, NLRP3, IL18, PRKCZ, RARA, CD86
